Organism: Homo sapiens
Source: Probes & Drugs

Targets (4):
- TYMS (thymidylate synthetase): biochemical pActivity 8.0
- THYA: biochemical pActivity 7.68
- DHFR (dihydrofolate reductase): biochemical pActivity 6.19
- FOLA: biochemical pActivity 5.31

Compound: PD083161
